microRNA set: CUGAACU
Species: Homo sapiens
Database: miEAA, miRBase Seed family mature

microRNAs (2):
- hsa-miR-12113
- hsa-miR-4539
